Organism: Homo sapiens
Source: Harmonizome dataset GO Cellular Component Annotations 2015
Set type: cellular component

Genes (133):
DCX, DYNC2LI1, MAP7, STAU1, KIF3C, KIF20A, DYNLL2, KIF3B, DCTN4, FNTA, ODAD1, HAUS3, KLC3, RP1, KIF3A, CDCA8, STARD9, KIF26A, KATNB1, KIFC3, DNAH9, KIF22, TPR, NDEL1, KIF18A,
KIFC1, DYNLT3, MAP1B, MAP2, KIF16B, KIF25, KLC2, KIF6, HAUS4, MID1, KIF4B, KIF13A, KIF5B, DCTN1, DCTN3, SNX4, DNAI2, KIF2B, KLC1, DYNC1I1, KIF23, KIF9, KIFAP3, HAUS2, EML2,
DYNC1LI2, DNHD1, MAP4, TOPORS, TRIM54, MAP1A, PEA15, CENPE, KIF14, KLC4, KIF1B, KIF24, DNAH14, KIF1A, KIF5C, ACTR1A, GABARAP, AURKC, BIRC5, KIF27, DYNLT1, DNALI1, DYNLRB2, KIF21A, MAPT,
KIF13B, DYNC1LI1, YWHAE, DYNC2H1, DNAH3, KIF7, RANBP9, KIF18B, CLIP2, HAUS5, ACTR1B, NDE1, KIF26B, KIF2A, DNAH2, DNAH12, DYNC1I2, HAUS8, EML1, DYNLRB1, DYNLL1, DNAH5, DCTN6, HAUS7, MEFV,
DNAH1, KIF19, HAUS1, KIF1C, DYNLT2, DYNC1H1, DNAH8, DNAH7, PXN, LRP8, KIF15, KIF12, DNAL4, AURKB, DNAH10, APPBP2, KIFC2, AURKA, DNAH6, KIF2C, DCTN2, DNAI1, KIF4A, KIF5A, RABGAP1,
KIF21B, HAUS6, DNAH11, HDAC6, KIF11, KIF17, PAFAH1B1, ACTR10

Set: microtubule associated complex
Any multimeric complex connected to a microtubule. (Gene Ontology, GO_0005875)
Link: http://amigo.geneontology.org/amigo/term/GO:0005875
